GO term: mRNA regulatory element binding translation repressor activity
Species: Rattus norvegicus
Database: Gene Ontology annotations
Description: Antagonizes the ribosome-mediated translation of mRNA into a polypeptide via direct binding (through a selective and non-covalent interaction) to nucleic acid.
Identifier: GO:0000900
Synonyms: translation repressor activity, mRNA regulatory element binding
Parent terms: is a translation repressor activity
Aspect: molecular function
Evidence codes: IBA biological aspect of ancestor; IDA direct assay; IEA electronic annotation; ISO sequence orthology; ISS sequence or structural similarity

Genes annotated directly (6):
- Paip2b (poly(A) binding protein interacting protein 2B): enables, IEA; ISO
- Rara (retinoic acid receptor, alpha): enables, IDA PMID:19073915
- Purb (purine rich element binding protein B): enables, IDA (has input UniProtKB:Q02566; occurs in cardiac muscle cell) PMID:12933792
- Cpeb3 (cytoplasmic polyadenylation element binding protein 3): enables, IBA; ISO
- Cpeb1 (cytoplasmic polyadenylation element binding protein 1): enables, ISS; IBA; ISO
- Paip2 (poly(A) binding protein interacting protein 2): enables, IEA

Genes annotated directly: enables, ISO (7):
Dhfr, Aco1, Shmt1, Pura, Ireb2, Tyms, Cpeb2

Genes annotated directly: enables, IBA (5):
Cpeb4, Zfp36l2, Zfp36l1, Zfp36l3, Zfp36
